Relations of Homo sapiens MCOLN1 in MSigDB transcription factor motif sets, through Pathway Commons

MCOLN1 has its expression controlled by MYC; REPIN1; SREBF1.